positive regulation of fatty acid beta-oxidation
Rattus norvegicus, Gene Ontology annotations

Any process that activates or increases the frequency, rate or extent of fatty acid beta-oxidation.

Identifier: GO:0032000
Synonyms: up regulation of fatty acid beta-oxidation; up-regulation of fatty acid beta-oxidation; upregulation of fatty acid beta-oxidation
Parent terms: is a regulation of fatty acid beta-oxidation; is a positive regulation of fatty acid oxidation; is a positive regulation of lipid catabolic process
Regulates: positively regulates fatty acid beta-oxidation
Aspect: biological process
Evidence codes: IDA direct assay; IEA electronic annotation; IMP mutant phenotype; ISO sequence orthology; ISS sequence or structural similarity

Genes annotated directly (8):
- Abcd1 (ATP binding cassette subfamily D member 1): involved in, ISS; ISO
- Abcd2 (ATP binding cassette subfamily D member 2): involved in, ISS; IEA; ISO
- Cpt1a (carnitine palmitoyltransferase 1A): involved in, IMP PMID:19302064
- ENSRNOG00000070329: involved in, IEA
- Fabp1 (fatty acid binding protein 1): involved in, IDA PMID:16262600
- Irs2 (insulin receptor substrate 2): involved in, IEA; ISO
- Obp2a (odorant binding protein 2A): acts upstream of or within, ISO
- Plin5 (perilipin 5): involved in, IDA PMID:22127648; IEA; ISO

Genes annotated directly: involved in, ISO (4):
Akt2, Irs1, Mtln, Twist1
